cell surface toll-like receptor signaling pathway
Gallus gallus, Gene Ontology annotations

The series of molecular signals initiated by a ligand binding to a cell surface pattern recognition receptor (PRR) of the toll-like family.

Identifier: GO:0140895
Synonyms: cell surface TLR signaling pathway
Parent terms: is a cell surface pattern recognition receptor signaling pathway
Child terms with annotated genes: toll-like receptor 2 signaling pathway (2); toll-like receptor 4 signaling pathway (14); toll-like receptor 5 signaling pathway (1)
Aspect: biological process
Evidence codes: IEA electronic annotation

Genes annotated directly (1):
- RIPK2 (receptor interacting serine/threonine kinase 2): involved in, IEA

Further genes annotated to more specific terms (15):
- A0A8V0XYT6
- CD14 (CD14 molecule)
- IRAK2 (interleukin 1 receptor associated kinase 2)
- LY96 (lymphocyte antigen 96)
- MYD88 (MYD88 innate immune signal transduction adaptor)
- PIK3AP1 (phosphoinositide-3-kinase adaptor protein 1)
- PRKCE (protein kinase C epsilon)
- RAB11FIP2 (RAB11 family interacting protein 2)
- S100A14 (S100 calcium binding protein A14)
- TIRAP (TIR domain containing adaptor protein)
- TLR4 (toll like receptor 4)
- TNIP2 (TNFAIP3 interacting protein 2)
- TNIP3 (TNFAIP3 interacting protein 3)
- TRAF6 (TNF receptor associated factor 6)
- TRIL (TLR4 interactor with leucine rich repeats)
